Organism: Xenopus tropicalis
Source: Alliance of Genome Resources disease annotations
Evidence codes: IEA electronic annotation

Associated genes (1):
- fshb (follicle stimulating hormone subunit beta): implicated via orthology, IEA based on FSHB (Hsa)

Disease: amenorrhea
A female reproductive system disease that is characterized by the absence of menstruation.
Identifier: DOID:13938
Synonyms: absence of menstruation; amenia; postpartum amenorrhea; postpartum amenorrheas; primary amenorrhea
Parent terms: is a female reproductive system disease; is a Menstruation Disturbances
